# H3K36me3 Brain Hippocampus Middle

Organism: Homo sapiens
Source: Enrichr library Epigenomics Roadmap HM ChIP-seq
Set type: genes marked by a histone modification in a cell type, from ChIP-seq
Resource: http://www.roadmapepigenomics.org/

Genes (254):
RNF40, DNAJB7, SNORD32A, MGAT5, JMJD8, MIR30C1, DNHD1, PCDHGA1, CYB561D2, SLC35E1, TAS2R4, MAPKAPK5, MIR103A1, PSMB1, MIR106B, MIR761, MIR195, MIR421, PCDHB11, PCDHGA6, NCKIPSD, ZNF117, ZNF728, FAM50B, TBP,
KBTBD4, OR52K2, PIK3C2B, MIR329-1, ZNF726, OR1B1, NSUN3, OR2C1, SNORA64, HIGD1C, USP54, RPS15A, MIR329-2, BCCIP, HUS1B, STOML2, MIR328, OGG1, MYO1G, GPR146, ZNHIT2, KCTD2, DQX1, IMP4, YIF1A,
TSPYL1, TMOD4, OR5B21, TMEM234, MRM1, EXOSC4, ADCY10, CHML, LTC4S, CNPY2, MIR34A, OR51F2, ZNF609, BTBD18, LRP2BP, MIR22, RHOF, DENND2A, VMA22, CPSF1, MIRLET7A3, HSPD1, ANAPC2, MIRLET7D, PCDHGA5,
ZNF791, TSPYL6, MPHOSPH9, MYH3, DNASE1L2, UTP14C, B4GALT2, PPOX, RNF181, POLR2C, SLFNL1, MIR186, GLRX5, SNORD33, CBX5, MIR92A1, SEMA4G, MIR101-2, MRPS16, SLC22A13, PRPF4, ENDOU, PITPNB, EIF3I, ARID4A,
SLC39A5, MSMP, OR10J3, OR10AD1, PSENEN, MIR874, GDPD3, ZNF708, MVP, MATN1, MIR20A, OR10H4, TSSK4, NUMBL, SRPK3, POMGNT1, ABCF3, SLC27A5, SPI1, MIR26B, MIR671, ADPRHL1, SOX10, ITGAE, DHX29,
PTPRA, GNB3, FKBP2, MIR17, FBXO45, PCDHGB1, OR10H3, MIR19A, RAPGEF1, ITGA10, LGALS4, CHD2, YJEFN3, NPRL2, UCN, OR52K1, TET3, ARHGAP35, ALKBH4, PCDHB12, LRRC37A2, STON2, MIR499A, QPCTL, GMPPB,
SIRT7, KIAA1671, SNORD34, SLC5A11, LRRC37A3, MIR18A, USP21, TUBB1, SCIMP, ABHD16B, LRRC18, UTP14A, FRG1, SLC45A2, NCOA1, IRF9, MRPL28, PCDHGA10, ZNF716, MIR138-1, MIR24-2, FAM193A, QRFP, MIR140, ZNF595,
CCDC142, MAMDC4, UROS, AGER, MIR877, NRON, TMED6, MIR451B, MIR144, HSPE1, MIR9-1, MIR497, SPCS1, MIR3064, PLAC8L1, SNHG10, TCP10L, GJB4, MIR568, MIR374C, UCP3, ZGLP1, MIR338, JMJD7-PLA2G4B, BNIPL,
B3GALT4, ZNF446, CMTM1, CDH26, MIR19B1, PDZD2, CDC26, UBL5, ECH1, RDH5, RPL10A, EIF1AD, PCDHGC5, MIR30A, ZNF718, TP53TG5, LAT, STK40, ZNF865, PCDHGB6, BANF1, DCDC2B, UBL4A, SIPA1L2, ZNF490,
NDUFS3, MIR331, MIR9-2, NPB, OR4F6, ZNF90, C2CD2, TF, OR51D1, CNOT2, SNHG9, MIR374B, FSCN3, GPR45, ZNF732, GDI1, LRWD1, LRRC37B, APBA2, ZNF513, LRRC37A, CS, PLA2G4B, MIR451A, RBM33,
SSNA1, MIR107, CAPN3, WIZ
